Organism: Macaca mulatta
Source: Gene Ontology annotations
Aspect: biological process
Evidence codes: IBA biological aspect of ancestor; IEA electronic annotation

Genes annotated directly (1):
- PARN (poly(A)-specific ribonuclease): involved in, IEA

Genes annotated directly: involved in, IBA (5):
EXOSC4 EXOSC5 EXOSC2 EXOSC3 EXOSC10

GO term: poly(A)-dependent snoRNA 3'-end processing
Any process involved in forming the mature 3' end of a snoRNA molecule linked to prior polyadenylation of the 3'-end of the precursor snoRNA.
Identifier: GO:0071051
Synonyms: polyadenylation-dependent snoRNA 3'-end processing
Parent terms: is a sno(s)RNA 3'-end processing
